Organism: Candida tropicalis MYA-3404
Source: Gene Ontology annotations
Aspect: biological process
Evidence codes: IEA electronic annotation

Genes annotated directly (3):
- CTRG_04985 (MFS transporter): acts upstream of or within, IEA
- MDR1 (Mdr1p): acts upstream of or within, IEA
- CTRG_02606 (pleiotropic drug resistance family ABC transporter): acts upstream of or within, IEA

GO term: fluconazole transport
The directed movement of fluconazole into, out of or within a cell, or between cells, by means of some agent such as a transporter or pore. Fluconazole is an antifungal drug used for oral candidiasis and cryptococcal meningitis; it is still under study for treatment of vaginal candidiasis and other fungal infections.
Identifier: GO:0015903
Parent terms: is a organic hydroxy compound transport; is a nitrogen compound transport
